# MiP motor neuron

Organism: Danio rerio
Source: ZFIN single-gene phenotypes, by affected structure or process
Aspect: zebrafish anatomy

A primary motor neuron that is part of the spinal cord.   The axon turns caudally and dorsally, coursing between the surface of the spinal cord and the medial surface of the axial muscles to the dorsal median septum. The MiP axon then extends dorsally to the surface of the muscle, where it turns to arborize ventrally over the lateral surface of the axial muscle.

Genes whose perturbation gives this phenotype (14):
- chodl (chondrolectin): (axon decreased length) ml2Tg + MO3-chodl ZDB-PUB-120330-1; (axon decreased length) chodl<ue105/ue105>; ml2Tg ZDB-PUB-191031-13
- disc1 (DISC1 scaffold protein): (decreased amount) WT + MO5-disc1 ZDB-PUB-110901-1
- plxna3 (plexin A3): (axon increased branchiness) plxna3<p55emcf/p55emcf> ZDB-PUB-070820-11; (axon mislocalised) plxna3<p55emcf/p55emcf> ZDB-PUB-070820-11
- thsd7aa (thrombospondin, type I, domain containing 7Aa): (axon morphology) s843Tg; vu504Tg + MO1-thsd7aa + MO2-thsd7aa ZDB-PUB-160804-9; (axon development process quality) s843Tg; vu504Tg + MO1-thsd7aa + MO2-thsd7aa ZDB-PUB-160804-9; (axon decreased length) s843Tg; vu504Tg + MO1-thsd7aa + MO2-thsd7aa ZDB-PUB-160804-9
- isl1a (ISL LIM homeobox 1a): (axon absent) WT + MO2-isl1a + MO3-isl1a ZDB-PUB-060508-15
- gli2a (GLI family zinc finger 2a): (axon decreased amount) gli2a<ty119/ty119> ZDB-PUB-970210-13
- vwa1 (von Willebrand factor A domain containing 1): (axon decreased branchiness) vu19Tg + CRISPR5-vwa1 + CRISPR6-vwa1 ZDB-PUB-210210-6; (axon decreased length) vu19Tg + CRISPR5-vwa1 + CRISPR6-vwa1 ZDB-PUB-210210-6; (axon decreased branchiness) vu19Tg + MO2-vwa1 ZDB-PUB-210210-6; 1 more
- tot: (axon mislocalised) tot<p5THBD/p5THBD> ZDB-PUB-130201-23
- insm1a (INSM transcriptional repressor 1a): (decreased amount) ml2Tg + MO5-insm1a ZDB-PUB-170913-4; (decreased amount) ml2Tg + CRISPR1-insm1a ZDB-PUB-170913-4
- plod3 (procollagen-lysine, 2-oxoglutarate 5-dioxygenase 3): (axon absent) plod3<tz290/tz290> ZDB-PUB-970210-34; (axon mislocalised) plod3<tv205a/tv205a> ZDB-PUB-990830-6; (axon absent) plod3<tv205a/tv205a> ZDB-PUB-970210-34; 1 more
- gan (gigaxonin): (axon absent) AB + MO1-gan ZDB-PUB-190911-9; (axon decreased distribution) AB + MO1-gan ZDB-PUB-190911-9; (axon decreased amount) AB + MO1-gan ZDB-PUB-190911-9
- tbx6 (T-box transcription factor 6): (axon decreased length) tbx6<te314a/te314a> ZDB-PUB-970210-13; (axon irregular spatial pattern) tbx6<te314a/te314a> ZDB-PUB-970210-13
- rnf213a (ring finger protein 213a): (axon extension involved in axon guidance decreased process quality) nkgSA2AzGFF598AGt; nkuasrfp1aTg + MO2-rnf213a ZDB-PUB-151105-6; (axon extension involved in axon guidance decreased process quality) WT + MO2-rnf213a ZDB-PUB-151105-6
- notch1a (notch receptor 1a): (axon decreased length) notch1a<b420/b420> (AB) ZDB-PUB-010813-2; (axon bifurcated) notch1a<b420/b420> (AB) ZDB-PUB-010813-2; (axon increased branchiness) notch1a<b420/b420> (AB) ZDB-PUB-010813-2; 1 more

Identifier: ZFA:0005179
Synonyms: middle primary motoneuron
Parent terms: is a primary motor neuron
